DGIdb Drug Targets 2026
Organism: Homo sapiens
Source: Harmonizome
Sets of proteins targeted by drugs by data aggregation

## BCY15291
Genes: ACE2

## TRIFORINE
A member of the class of N-alkylpiperazines in which the two amino groups of piperazine are replaced by 1-formamido-2,2,2-trichloroethyl groups. A fungicide active against a range of diseases including powdery mildew, scab and rust. (Chemical Entities of Biological Interest Ontology, CHEBI_9715)
Genes: AR

## HALOPERIDOL LACTATE
Genes: DRD4, DRD3, HTR2A, DRD2

## SATAVAPTAN
Genes: AVPR2, AVPR1B, AVPR1A

## EXIFONE
Genes: AR

## FERBAM
Genes: RXRA, AR

## DILEVALOL HYDROCHLORIDE
Genes: ADRB3, ADRB1, ADRB2

## BW B70C
Genes: ALOX5

## NIMETAZEPAM
A nitrazepam which is substituted at positions 1 by a methyl groups. It is used as an anticonvulsant and as a hypnotic for the short-term management of insomnia. (Chemical Entities of Biological Interest Ontology, CHEBI_31912)
Genes: AR

## GERANIOL
A monoterpenoid consisting of two prenyl units linked head-to-tail and functionalised with a hydroxy group at its tail end. (Chemical Entities of Biological Interest Ontology, CHEBI_17447)
Genes: ALOX15

## PSB-11
Genes: ADORA1, ADORA3, ADORA2A

## DESMEDIPHAM
Genes: AHR, NFE2L2

## BUNTANETAP
Genes: BACE2, ACHE, APP, BACE1

## MIVEBRESIB
Genes: DNER, BRD4

## A-317567
Genes: ASIC2, ASIC3

## FR190997
Genes: BDKRB2

## ORTERONEL
Genes: CYP17A1

## BUTOXAMINE
Genes: ADRB2

## 4-NITROANILINE
A nitroaniline carrying a nitro group at position 4. (Chemical Entities of Biological Interest Ontology, CHEBI_17064)
Genes: AR

## PD-146176
Genes: KAT2A, ALOX15, VDR

## PERINDOPRILAT
Genes: ACE

## HOMOVANILLIC ACID
A monocarboxylic acid that is the 3-O-methyl ether of (3,4-dihydroxyphenyl)acetic acid. It is a catecholamine metabolite. (Chemical Entities of Biological Interest Ontology, CHEBI_545959)
Genes: CBX1, ALDH1A1

## PREDNISOLONE ACETATE
Genes: NR3C1, NFE2L2, AR

## CORTODOXONE
Genes: HSD17B10, AR

## NILVADIPINE
Genes: CACNA1F, CACNA1D, CACNA1S, CACNA1C, AR

## SY-5609
Genes: CDK12, CDK7, CDK9, BRAF

## ETHYNODIOL DIACETATE
A terminal acetylenic compound that has formula C24H32O4. (Chemical Entities of Biological Interest Ontology, CHEBI_31580)
Genes: PGR, ESR1, NFE2L2, AR

## CICLESONIDE
Genes: SERPINA6, NR3C1, AR

## DIALLYLDISULFIDE
Genes: HPGD, ALDH1A1, VDR

## ALNODESERTIB
Genes: ATR, ATM

